Set: Decreased Interleukin-1 Beta Secretion MP:0008658
Species: Mus musculus
Database: Enrichr library MGI Mammalian Phenotype Level 4 2024
Set type: genes associated with a phenotype
Resource: http://www.informatics.jax.org/

Genes (36):
- Map3k8 (mitogen-activated protein kinase kinase kinase 8)
- Il1b (interleukin 1 beta)
- Fcer1g (Fc receptor, IgE, high affinity I, gamma polypeptide)
- Naip1 (NLR family, apoptosis inhibitory protein 1)
- Cd200r1 (CD200 receptor 1)
- Il33 (interleukin 33)
- Stat1 (signal transducer and activator of transcription 1)
- Myd88 (myeloid differentiation primary response gene 88)
- Il1a (interleukin 1 alpha)
- Ifnb1 (interferon beta 1, fibroblast)
- Ifi44 (interferon-induced protein 44)
- Ccr4 (C-C motif chemokine receptor 4)
- Ticam2 (TIR domain containing adaptor molecule 2)
- C9 (complement component 9)
- Casp4 (caspase 4, apoptosis-related cysteine peptidase)
- CCL13
- Ncoa3 (nuclear receptor coactivator 3)
- Gsdmd (gasdermin D)
- Ly96 (lymphocyte antigen 96)
- Nlrp3 (NLR family, pyrin domain containing 3)
- Slc15a4 (solute carrier family 15, member 4)
- Ms4a7 (membrane-spanning 4-domains, subfamily A, member 7)
- Tlr4 (toll-like receptor 4)
- Peli2 (pellino 2)
- Atm (ataxia telangiectasia mutated)
- Ccr5 (C-C motif chemokine receptor 5)
- Tlr2 (toll-like receptor 2)
- Nek7 (NIMA (never in mitosis gene a)-related expressed kinase 7)
- Acss2 (acyl-CoA synthetase short-chain family member 2)
- Mtdh (metadherin)
- Nox4 (NADPH oxidase 4)
- Nfkb1 (nuclear factor of kappa light polypeptide gene enhancer in B cells 1, p105)
- P2rx7 (purinergic receptor P2X, ligand-gated ion channel, 7)
- Nlrc4 (NLR family, CARD domain containing 4)
- Pycard (PYD and CARD domain containing)
- Mapk3 (mitogen-activated protein kinase 3)
